ZNF18 (zinc finger protein 18)
Homo sapiens, ChEA3 tissue library, fibroblast

Content: genes co-expressed with the factor in samples of this tissue

Co-expressed genes (300):
CAPZA1 RPLP1P6 C6orf62 RP11-611O2.3 RPL7P50 BICC1 CSNK1A1 AC090453.1 NDUFV2P1 RP11-64K7.1 RPS4XP19 DNAJC22 SRSF6 USP26 CTTN PSG10P PPP2R5C RP11-288E14.2 PPP1CB ANXA2P1 RPL3P5 AXL RPL7P56 RPL3P8 RP11-73B8.1
PLA2G2D SLC25A5P1 RP11-9D8.1 RGS13 LSM12 TRA2A NBPF17P CHP1 RPL5P8 SEC22B TASL RSPH10B2 CDC123 GAPDHP21 DNAJC3 RP11-484L7.2 RP11-778D9.4 RAET1K RAP2B MDS2 RSPH10B AC079834.1 SPCS2P4 EEF1A1P25 PRSS40A
SAR1A GAPDHP20 RP11-455B2.9 MORF4L1 RP11-572P18.1 EEF1A1P2 NLRP12 CYP4F62P TSPYL1 AGXT AC006386.1 AC012005.1 IL23R RPL3P9 RPL21P7 PRPSAP2 RPL7AP33 CDH17 LDHBP2 EIF3I RP11-229M1.2 PSME2P2 AL365202.1 ANKRD10 MIER1
RP11-100N21.1 CIROZ MTRES1 MZB1 MAPK1IP1L IFITM9P CEACAM22P PSMB4 ARF6 NPM1P42 LYL1 RP11-111F16.2 ACER1 SIDT1 DGKB AKR1B10P1 PSMA5 FRG1HP ETNK1 TOR1AIP2 CTD-2015H6.2 PDXDC2P RPSAP57 RP11-112N19.2 GAPDHP71
ARID5B BLOC1S3 ZDHHC8BP TMEM105 RPL26L1 MED28P2 PTPN7 EEF1A1P36 RPS16P9 PIGBOS1 ZNF286A IFT25 RP11-12A2.1 ANKRD45 RP5-1057J7.1 MED11 EIF4EP2 RP5-988G15.1 RPL21P127 CACUL1 MDH1 GRM7 TECRP1 CRBN RPS3P7
GAPDHP65 TBL1XR1 HMGB1P4 EIF2S3 TNFSF14 SPATA2P1 DMBT1L1 UBE4A KCNC2 THYN1 RPL21P2 VWA7 RPL12P27 RPL36AP15 DDX47 LSM1 SLIRP-OT1 AP002962.1 DUSP5P1 SFTPB CASP1 DZANK1 CALM1P2 CUTC EYA3
SRPRB PNPO RP1L1 FTH1P26 TOB1 EEF1GP1 ANKRD30BP2 FAM106A SH2D6 ANKLE1 DPYSL2 SNRPEP2 FMO5 NACA3P FTLP14 SLC30A2 CTC-281F24.3 STRN3 AC067945.3 FKBP1C RASGRF1 FDXACB1 GLRXP3 BCO2 CFAP107
TAPBP ACTBP14 OTUD6A AC007383.6 FAM9B AC009414.1 PIP4K2A SLC47A2 CD44 ANXA2 TMEM33 MGST2 HSP90AA6P RPL3P12 PDZD11 SMIM26 OPN1SW POTEH SLC50A1 RP11-234B24.6 RBMS3 PINLYP SDHD SLC22A11 CLEC4C
NBPF2P EEF1A1P34 AC073135.7 SEPTIN14P13 SEPTIN14P3 SEPT14P9 RP11-447H19.2 TRPM6 HMGB1P22 RP11-91I11.1 RP11-330L19.2 MRPS10P2 CD163 RWDD2B TRBJ2-5 THRAP3 ABCA17P CNEP1R1 RPL15 AC078899.3 RPL21P129 TMIGD2 SMU1 NEDD8 CTD-2547L16.3
EPPIN SLC39A9 AC006011.4 SLC22A25 GP6 TMPRSS13 RPL15P21 NPM1P10 CLEC18A TXLNA CTC-451P13.1 SEC14L4 MAGIX GAPDHP28 HTR3B NPFFR2 NYAP2 AC004076.7 GLTP FNIP1 RP11-80N2.2 PAFAH1B2 RP11-247I13.3 ZNF662 MRPL27
EEF1A1P8 PRXL2C THUMPD1 HNRNPA1P6 SKP1 TMEM263 RP11-85G20.2 CFAP263 FAM151B FAM3B TCAM1P RP11-734J24.1 RPL5P17 CFAP97D1 NUDT19 DEMA1 ATP5F1EP2 AC114760.1 HLA-DQB2 AC007325.1 JAK3 RP11-49K24.6 IARS2P1 PTEN MKRN9P
RP11-378G13.2 RP11-64C12.9 FAM114A1 PSMG2 RP11-400K9.2 RP1-278E11.3 KLC3 CDC26 ATP5PB RP11-74M13.4 MRPS21P3 AEBP2 RP13-88F20.1 RP11-575C1.1 PAEP RP11-521P1.1 DPH6 CFAP70 CCL22 MAGEB10 RPS18P13 MTPAP PYGM GCSAML RP11-120B7.1
